# actin monomer binding

Organism: Caenorhabditis elegans
Source: Gene Ontology annotations
Aspect: molecular function
Evidence codes: IBA biological aspect of ancestor; IDA direct assay; IEA electronic annotation

Binding to monomeric actin, also known as G-actin.

Genes annotated directly (4):
- gsnl-1 (Gelsolin-like protein 1): enables, IDA PMID:18640981; IDA PMID:20392036
- cas-1 (Adenylyl cyclase-associated protein;C-CAP/cofactor C-like domain-containing protein): enables, IDA PMID:22623720
- tth-1 (Thymosin beta): enables, IEA; IBA
- cas-2 (C-CAP/cofactor C-like domain-containing protein): enables, IDA PMID:23672398

Genes annotated directly: enables, IBA (5):
- F54F2.7 (uncharacterized protein)
- pfn-1 (Profilin-1)
- pfn-2 (Profilin-2)
- pfn-3 (Profilin-3)
- twf-2 (Twinfilin)

Identifier: GO:0003785
Synonyms: G actin binding
Parent terms: is a actin binding
